Set: tRNA (cytidine) methyltransferase activity
Species: Homo sapiens
Database: Harmonizome dataset GO Molecular Function Annotations 2025
Link: http://amigo.geneontology.org/amigo/term/GO:0016427
Set type: molecular function
Association: gene-molecular function associations from curated gene annotations
Measurement: association by literature curation

Genes (9):
FTSJ1 METTL2A METTL2B METTL6 METTL8 NSUN2 NSUN3 NSUN6 TRDMT1
